GO term: anchoring junction
Species: Xenopus tropicalis
Database: Gene Ontology annotations
Description: A cell junction that mechanically attaches a cell (and its cytoskeleton) to neighboring cells or to the extracellular matrix.
Identifier: GO:0070161
Synonyms: anchoring cell junction
Parent terms: is a cell junction
Child terms with annotated genes: cell-cell junction (254); cell-substrate junction (85)
Aspect: cellular component
Further genes annotated only to more specific terms: 306
Evidence codes: IEA electronic annotation

Genes annotated directly: located in, IEA (50):
ada, adgrl3, amot, amotl1, arhgap21, arhgap23, arhgap24, cd99l2, cdhr2, ctnnd2, dbn1, dlg1, dnmbp, dst, dstyk, epb41l4b, eppk1, fbp2, fchsd2, fermt1, fermt2, fyb1, itgb1, itgb3, kcnd2,
krit1, lin7a, lin7b, lpp, mapre2, mip, pacsin2, perp, pkn2, pkp2, pkp3, pkp4, plec, rap1b, rapgef2, scn5a, snta1, sntb1, sntb2, sorbs1, sorbs2, sorbs3, wwp1, xirp1, xirp2
